Ctf18 RFC-like complex
Mus musculus, Gene Ontology annotations

A heptameric complex related to replication factor C, which loads the DNA polymerase processivity factor proliferating cell nuclear antigen (PCNA) onto DNA and plays a vital role in chromosome cohesion. In Saccharomyces the subunits are known as Ctf18p, Rfc2p, Rfc3p, Rfc4p, Rfc5p, Dcc1p, and Ctf8p.

Identifier: GO:0031390
Synonyms: Ctf18-RFC; Ctf18-RLC; RFC (Ctf18)
Parent terms: is a nuclear protein-containing complex; part of chromosome
Aspect: cellular component
Evidence codes: IBA biological aspect of ancestor; IEA electronic annotation; ISO sequence orthology; ISS sequence or structural similarity

Genes annotated directly (3):
- Chtf8 (CTF8, chromosome transmission fidelity factor 8): part of, IEA; ISS; ISO
- Chtf18 (CTF18, chromosome transmission fidelity factor 18): part of, ISS; ISO
- Dscc1 (DNA replication and sister chromatid cohesion 1): part of, IEA; ISS; IBA; ISO

Genes annotated directly: part of, ISS; IEA; ISO (4):
- Rfc2 (replication factor C (activator 1) 2)
- Rfc3 (replication factor C (activator 1) 3)
- Rfc4 (replication factor C (activator 1) 4)
- Rfc5 (replication factor C (activator 1) 5)
